Organism: Homo sapiens
Source: Enrichr library Rummagene signatures
Set type: gene sets mined from supplementary tables of open-access papers
Resource: https://rummagene.com/

Labelled up (22):
- SP1 (Sp1 transcription factor)
- CSRNP2 (cysteine and serine rich nuclear protein 2)
- BAP1 (BRCA1 associated deubiquitinase 1)
- BCAT1 (branched chain amino acid transaminase 1)
- GRB14 (growth factor receptor bound protein 14)
- MRPL30 (mitochondrial ribosomal protein L30)
- TOMM5 (translocase of outer mitochondrial membrane 5)
- HSP90AB1 (heat shock protein 90 alpha family class B member 1)
- IL31RA (interleukin 31 receptor A)
- ITGA5 (integrin subunit alpha 5)
- BMP2K (BMP2 inducible kinase)
- TMBIM4 (transmembrane BAX inhibitor motif containing 4)
- DENND1B (DENN domain containing 1B)
- MYNN (myoneurin)
- LYN (LYN proto-oncogene, Src family tyrosine kinase)
- PRKCB (protein kinase C beta)
- HSP90AB3P (heat shock protein 90 alpha family class B member 3, pseudogene)
- POC1B (POC1 centriolar protein B)
- SLC35B4 (solute carrier family 35 member B4)
- NCKAP5L (NCK associated protein 5 like)
- HIBADH (3-hydroxyisobutyrate dehydrogenase)
- SAP30BP (SAP30 binding protein)

Gene list: PMC3888709-970435.f7.xls-supplementary material7-Up- And Down- Expression Of Candidate Genes In T2DM-control Study
Study: PMC3888709
